Deficiency of oxidase
Homo sapiens, DisGeNET, all sources

UMLS: C1291312
Class: Disease or Syndrome

Score below 0.1, mostly text-mined (7):
- DECR1 (2,4-dienoyl-CoA reductase 1)
- ALDH7A1 (aldehyde dehydrogenase 7 family member A1)
- FAH (fumarylacetoacetate hydrolase)
- MSRA (methionine sulfoxide reductase A)
- POR (cytochrome p450 oxidoreductase)
- PLPBP (pyridoxal phosphate binding protein)
- PNPO (pyridoxamine 5'-phosphate oxidase)
